Organism: Homo sapiens
Source: miEAA, NPInter precursor

microRNAs (2):
- hsa-mir-181c
- hsa-mir-181d

microRNA set: AC004692.4
